pigmented nodular adrenocortical disease, primary, 2
Homo sapiens, GenCC gene-disease validity submissions

Identifier: MONDO:0012505

Genes (1):
- PDE11A (phosphodiesterase 11A): strong (autosomal dominant, Genomics England PanelApp) PMID:16767104; limited (autosomal dominant, Laboratory for Molecular Medicine); limited (autosomal dominant, PanelApp Australia) PMID:16767104 PMID:17178847
